# ZBTB11 (zinc finger and BTB domain containing 11)

Organism: Homo sapiens
Source: ChEA3 tissue library, ovary
Content: genes co-expressed with the factor in samples of this tissue

Co-expressed genes (300):
G2E3, MTCO1P31, RP11-269G24.8, NHLRC2, RP11-136F16.2, UMAD1, ANKEF1, SLC24A5, TTC33, RP11-421K23.1, SPATA8, THRAP3P1, CYCSP4, OR2AL1P, OR5BE1P, RPL7P34, TOMM70, DPRXP5, AC226150.3, RP11-1180F24.1, RP11-57K17.1, RP11-11A5.1, KRT17P5, ATP5MGL, C16orf82,
NUCKS1P1, BCL9P1, SLC25A51P1, RP4-597J3.1, RP11-297B17.2, CTSLP8, IL6RP1, MMAA, ZNF525, HMGB1P11, RP11-244J10.1, FCF1P1, IL36A, BMS1P21, ADAMTS8, FLACC1, FNTA, RP5-862P8.2, ZNF148, IFNA20P, BBS10, DPY19L4, TRBV10-3, RP11-496H15.2, YTHDF3,
RPL7P24, RP11-126O22.4, RRAGD, QTRT1P1, AC007560.1, SOFU1, IFNK, RP11-841C19.1, ZMYM2, RP11-417N10.3, PHTF2, RPL7P60, ATL2, SF3B1, ZNF826P, KLF18, RP11-241F15.3, SFT2D3, MRM3P2, RBM27, ZNF644, PBRM1, RP11-44F21.4, KIF3A, XPO1,
ARL5A, CISD1P1, SPAST, DDX55P1, RPS20P35, MFN1, PPIP5K2, WAPL, SP3, PPP4R2, CTD-2547E10.6, CAB39, RP11-578F21.1, PCNP, LMOD3, RP1-261D10.1, PAWR, ZNF765, ZNF800, AQR, ZMYM1, ZGRF1, RICTOR, C5orf24, RP11-504P24.3,
PIK3R4, PPP4R3A, SLC6A18, FBXL3, GABPA, FOXN2, ZBTB33, U2SURP, RLF, RYK, STAG2, YWHAZP3, ARF4P1, KRT8P6, FAM90A25P, RMP64, ZNF107, EDEM3, CEP97, UBE3A, PHF20L1, ZMYM4, PDCD6IP, SPTY2D1, SNX4,
AP3B1, AC006116.13, PREPL, EXOC1, RP11-175B9.3, ZNF322, DDX6, NIPAL1, SRD5A3P1, PIK3CA, OSGEPL1, INTS8, RP11-178D12.2, SLC35A5, KLHDC9, OXR1, AP000705.8, TRMT1L, HNRNPLL, OPA1, CEP192, LMBRD2, LRPPRC, CUL3, ZDHHC20,
MSH3, ZNF680, ZBTB41, PIK3C2A, PUM2, HSPA4, ASB18, MAP4K3, RP11-315D13.1, AKR1B1P6, RMDN1, PPP2R3A, DHX36, ANKRD26P3, SLC30A6, RP11-760D2.7, ZC3H11A, MOB1A, TMED7, ZC3H15, RIF1, ERBIN, HHATL, RAD54B, SOCS4,
RBM12B, OSBPL8, ROCK2, GTF3C3, AC026369.1, SNRK, BIRC6, SLMAP, YES1, ZZZ3, MSL2, SERP1, SLC25A36, PHIP, SMCHD1, ZNF681, LARS1, OR4D9, ZBTB6, ZNF770, HEATR1, SMARCAD1, RP11-5N19.3, TRAPPC8, DCUN1D1,
VCPIP1, ZBTB44, PDS5A, RP11-203I2.2, DMXL1, CUL5, AHR, NRIP1, ZNF639, PAPOLG, TRIP12, NAPG, MBNL1, FHIP2A, NUP155, MORC3, CREB1, TMOD2, BPNT2, CGGBP1, ANKIB1, ZNRF2, CCDC50, MTCO1P6, XPO4,
WDR36, DCLRE1A, CIBAR2, SUCO, HECTD2, FAM111B, PRKAA1, MIS18BP1, FASTKD2, NCKAP1, ZNF92, CTD-2061E19.1, SCYL2, CEBPZ, PPP3CB, CAPN7, WDR17, ZNF292, PSME4, PRKCI, ZNF518A, HLTF, MANEA, NR1D2, ICE1,
KRIT1, TPP2, AVL9, TRAPPC13, EXOC5, ACAP2, PKN2, CPNE3, TPD52L3, ZNF451, RAB22A, NSUN3, PRIM2, MYOG, TBK1, FAM20B, SKIC3, SCAF8, ALG10, RPL26P30, SCAMP1, LATS1, SLC25A46, KANSL1L, OMA1,
TGS1, PPP4R3B, LIN54, TMEM260, FBXO30, FBXL4, NUP58, LIN9, JMJD1C, PURB, DNAJC13, AFTPH, NAA50, ATP2C1, ATP11B, CAND1, SETX, CEP295, AGFG1, PHF14, EFR3A, ALG10B, LIN7C, LYSMD3, FCHO2
